box H/ACA snoRNA binding
Xenopus tropicalis, Gene Ontology annotations

Binding to a box H/ACA small nucleolar RNA.

Identifier: GO:0034513
Parent terms: is a snoRNA binding
Aspect: molecular function
Evidence codes: IBA biological aspect of ancestor

Genes annotated directly (2):
- gar1 (GAR1 homolog, ribonucleoprotein): enables, IBA
- nhp2 (NHP2 ribonucleoprotein): enables, IBA
